# negative regulation of skeletal muscle tissue regeneration

Organism: Gallus gallus
Source: Gene Ontology annotations
Aspect: biological process
Evidence codes: IEA electronic annotation

Any process that stops, prevents, or reduces the frequency, rate or extent of skeletal muscle regeneration.

Genes annotated directly (2):
- ABHD17A (abhydrolase domain containing 17A): involved in, IEA
- MYOZ1 (myozenin 1): involved in, IEA

Identifier: GO:0043417
Synonyms: down regulation of skeletal muscle regeneration; down-regulation of skeletal muscle regeneration; downregulation of skeletal muscle regeneration
Parent terms: is a regulation of skeletal muscle tissue regeneration; is a negative regulation of developmental growth; is a negative regulation of wound healing
Regulates: negatively regulates skeletal muscle tissue regeneration
